Organism: Mus musculus
Source: MSigDB 2026.2.Mm, GO molecular function

Members (8):
Jmjd6, Kdm1a, Kdm7a, Phf2, Phf8, Rad23a, Rad23b, Rsbn1

Gene list: GOMF_HISTONE_H4_DEMETHYLASE_ACTIVITY
histone H4 demethylase activity
Exact source: GO:0141058
